Relations of Homo sapiens MED31 in curated interaction databases, through Pathway Commons

MED31 interacts with ACAD11 (BioGRID) [PMID 24981860]; AGR2 (IntAct/BioGRID/HPRD) [PMID 16169070]; ANXA7 (IntAct/BioGRID) [PMID 21900206]; AP4M1 (IntAct/BioGRID) [PMID 26496610]; APOA2 (BioGRID) [PMID 24981860]; ASCC2 (IntAct/BioGRID/HPRD) [PMID 16169070]; BIRC5 (IntAct/BioGRID) [PMID 28514442, 33961781]; BRD4 (BioGRID) [PMID 30554943]; CACNB4 (IntAct/BioGRID/HPRD) [PMID 16169070]; CBX4 (HPRD) [PMID 15175163]; CCNC (IntAct/BioGRID/HPRD) [PMID 15175163, 24981860, 26186194, 28514442, 33961781, 35271311]; CCNH (IntAct) [PMID 33707221]; CCT7 (IntAct/BioGRID/HPRD) [PMID 16169070]; CDK11B (HPRD) [PMID 15175163]; CDK19 (IntAct/BioGRID) [PMID 15175163, 23602568, 24981860, 26186194, 28514442, 32707033 and 2 more]; CDK7 (IntAct/BioGRID) [PMID 29568061, 33707221]; CDK8 (IntAct/BioGRID/HPRD) [PMID 10024883, 10198638, 15175163, 23602568, 24981860, 26496610 and 2 more]; CDKN1A (IntAct/BioGRID) [PMID 21900206]; CFDP1 (HPRD) [PMID 16169070]; CPE (IntAct/BioGRID/HPRD) [PMID 16169070]; CTDP1 (BioGRID) [PMID 35271311]; DAZAP2 (IntAct/BioGRID) [PMID 21900206]; DLEU1 (IntAct/BioGRID/HPRD) [PMID 16169070]; DNM1 (IntAct/BioGRID/HPRD) [PMID 16169070]; EEF1G (IntAct/BioGRID/HPRD) [PMID 16169070].
MED31 interacts with EGR2 (IntAct/BioGRID/HPRD) [PMID 16169070]; ELMO1 (IntAct/BioGRID) [PMID 26186194, 28514442, 33961781]; EPN1 (IntAct/BioGRID/HPRD) [PMID 16169070]; ERCC2 (IntAct) [PMID 33707221]; ERCC3 (IntAct) [PMID 33707221]; ERH (IntAct/BioGRID/HPRD) [PMID 16169070]; FAM118B (IntAct/BioGRID) [PMID 21900206]; FBXL19 (BioGRID) [PMID 33961781]; FBXW7 (BioGRID) [PMID 23322298]; GADD45G (BIND/IntAct/BioGRID/HPRD) [PMID 15383276]; GPN3 (BioGRID) [PMID 35271311]; GSTM4 (IntAct/BioGRID/HPRD) [PMID 16169070]; GTF2A1 (IntAct) [PMID 33707221]; GTF2A2 (IntAct) [PMID 33707221]; GTF2B (IntAct) [PMID 33707221]; GTF2E1 (IntAct) [PMID 33707221]; GTF2E2 (IntAct) [PMID 33707221]; GTF2F1 (IntAct) [PMID 33707221]; GTF2F2 (IntAct) [PMID 33707221]; GTF2H1 (IntAct) [PMID 33707221]; GTF2H2 (IntAct) [PMID 33707221]; GTF2H3 (IntAct) [PMID 33707221]; GTF2H4 (IntAct) [PMID 33707221]; GTF2H5 (IntAct) [PMID 33707221]; HGH1 (IntAct/BioGRID/HPRD) [PMID 16169070].
MED31 interacts with HMOX2 (IntAct/BioGRID/HPRD) [PMID 16169070]; HNRNPUL1 (IntAct/BioGRID) [PMID 16169070]; HSPB1 (IntAct/BioGRID/HPRD) [PMID 16169070]; HSPB3 (IntAct/BioGRID/HPRD) [PMID 16169070]; HTT (BIND/IntAct/BioGRID/HPRD) [PMID 15383276, 32814053]; JMJD6 (BioGRID) [PMID 35271311]; LAMA4 (IntAct/BioGRID/HPRD) [PMID 16169070]; LYPLA2 (IntAct/BioGRID/HPRD) [PMID 16169070]; MAFG (IntAct/BioGRID/HPRD) [PMID 16169070]; MED1 (IntAct/BioGRID/HPRD) [PMID 15175163, 15989967, 24882805, 24981860, 28514442, 33961781 and 1 more]; MED10 (IntAct/BioGRID) [PMID 14576168, 15175163, 15989967, 24882805, 24981860, 33707221 and 2 more]; MED11 (IntAct/BioGRID/HPRD) [PMID 15175163, 24882805, 24981860, 33707221, 35271311]; MED12 (IntAct/BioGRID/HPRD) [PMID 15175163, 20133760, 24981860, 26496610, 33961781, 35271311]; MED12L (IntAct/BioGRID) [PMID 24981860, 35271311]; MED13 (IntAct/BioGRID/HPRD) [PMID 15175163, 24981860, 29568061, 35271311]; MED13L (IntAct/BioGRID) [PMID 15175163, 24981860, 35271311]; MED14 (IntAct/BioGRID/HPRD) [PMID 15175163, 24882805, 24981860, 33707221, 35271311]; MED15 (IntAct/BioGRID/HPRD) [PMID 15175163, 24882805, 24981860, 33707221, 35271311]; MED16 (IntAct/BioGRID/HPRD) [PMID 15175163, 24882805, 24981860, 33707221, 35271311]; MED17 (IntAct/BioGRID/HPRD) [PMID 15175163, 24882805, 24981860, 33707221, 33961781, 35271311]; MED18 (IntAct/BioGRID/HPRD) [PMID 14576168, 15175163, 20133760, 24882805, 24981860, 28514442 and 3 more]; MED19 (IntAct/BioGRID/HPRD) [PMID 12584197, 14576168, 15175163, 21729782, 24882805, 24981860 and 5 more]; MED20 (IntAct/BioGRID/HPRD) [PMID 15175163, 24882805, 24981860, 33707221, 33961781, 35271311]; MED21 (IntAct/BioGRID/HPRD) [PMID 15175163, 24882805, 24981860, 28514442, 33707221, 33961781 and 1 more]; MED22 (IntAct/BioGRID/HPRD) [PMID 15175163, 24882805, 24981860, 33707221, 33961781, 35271311].
MED31 interacts with MED23 (IntAct/BioGRID/HPRD) [PMID 15175163, 24882805, 24981860, 25281560, 33707221, 33961781 and 1 more]; MED24 (IntAct/BioGRID/HPRD) [PMID 15175163, 24882805, 24981860, 33707221, 33961781, 35271311]; MED25 (IntAct/BioGRID/HPRD) [PMID 15175163, 24882805, 33707221, 35271311]; MED26 (IntAct/BioGRID/HPRD) [PMID 15175163, 21729782, 24882805, 24981860, 35271311]; MED27 (IntAct/BioGRID) [PMID 15175163, 24882805, 24981860, 33707221, 35271311]; MED28 (IntAct/BioGRID/HPRD) [PMID 15175163, 20133760, 24882805, 24981860, 33707221, 33961781 and 1 more]; MED29 (IntAct/BioGRID/HPRD) [PMID 14576168, 15175163, 24882805, 24981860, 33707221, 33961781 and 1 more]; MED30 (IntAct/BioGRID/HPRD) [PMID 15175163, 24882805, 24981860, 33707221, 35271311]; MED4 (IntAct/BioGRID/HPRD) [PMID 15175163, 24882805, 24981860, 25281560, 33707221, 33961781 and 1 more]; MED6 (IntAct/BioGRID/HPRD) [PMID 15175163, 24882805, 24981860, 33707221, 35271311]; MED7 (IntAct/BioGRID/HPRD) [PMID 15175163, 20211142, 24882805, 24981860, 26186194, 28514442 and 3 more]; MED8 (IntAct/BioGRID/HPRD) [PMID 12149480, 15175163, 24882805, 24981860, 33707221, 35271311]; MED9 (IntAct/BioGRID/HPRD) [PMID 14638676, 15175163, 24882805, 24981860, 33707221, 35271311]; MNAT1 (IntAct) [PMID 33707221]; MOB4 (IntAct/BioGRID) [PMID 16169070]; MOV10 (BioGRID) [PMID 22658674]; MTA3 (BioGRID) [PMID 35271311]; NAF1 (IntAct/BioGRID) [PMID 32296183]; NFATC2 (IntAct/BioGRID/HPRD) [PMID 16169070]; NFKBIA (IntAct/BioGRID) [PMID 26496610]; NR4A1 (IntAct/BioGRID) [PMID 21900206]; ORAI2 (IntAct/BioGRID/HPRD) [PMID 16169070]; PABPC4 (HPRD) [PMID 15383276]; PAFAH1B3 (IntAct/BioGRID/HPRD) [PMID 16169070]; PFDN1 (IntAct/BioGRID/HPRD) [PMID 16169070].
MED31 interacts with PMF1 (IntAct/BioGRID/HPRD) [PMID 16169070]; POLR2A (IntAct/BioGRID) [PMID 24981860, 33707221, 35271311]; POLR2B (IntAct/BioGRID) [PMID 24981860, 33707221, 35271311]; POLR2C (IntAct/BioGRID) [PMID 24981860, 33707221, 35271311]; POLR2D (IntAct/BioGRID) [PMID 33707221, 35271311]; POLR2E (IntAct/BioGRID) [PMID 24981860, 33707221, 35271311]; POLR2F (IntAct) [PMID 33707221]; POLR2G (IntAct/BioGRID) [PMID 24981860, 26496610, 33707221]; POLR2H (IntAct/BioGRID) [PMID 24981860, 33707221]; POLR2I (IntAct/BioGRID) [PMID 24981860, 33707221]; POLR2J (IntAct) [PMID 33707221]; POLR2K (IntAct/BioGRID) [PMID 33707221, 35271311]; POLR2L (IntAct) [PMID 33707221]; PQBP1 (IntAct/BioGRID/HPRD) [PMID 16169070]; PRDX1 (BioGRID) [PMID 35271311]; PRMT1 (IntAct/BioGRID/HPRD) [PMID 16169070]; PSMD11 (IntAct/BioGRID/HPRD) [PMID 16169070]; QKI (BioGRID) [PMID 20133760]; RAB25 (HPRD) [PMID 11591653]; RAF1 (BioGRID) [PMID 36244648]; RBM23 (BioGRID/HPRD) [PMID 16169070]; RFC5 (IntAct/BioGRID/HPRD) [PMID 16169070]; RPA2 (IntAct/BioGRID/HPRD) [PMID 16169070]; RPAP2 (IntAct/BioGRID) [PMID 24981860]; SAT1 (IntAct/BioGRID/HPRD) [PMID 16169070].
MED31 interacts with SELENBP1 (IntAct/BioGRID/HPRD) [PMID 16169070, 21900206]; SERPINB9 (IntAct/BioGRID/HPRD) [PMID 16169070]; SLC16A11 (IntAct) [PMID 28666119]; SLC25A13 (HPRD) [PMID 16169070]; SMAD2 (BioGRID) [PMID 27703004]; SMN1 (IntAct/BioGRID) [PMID 21900206, 24981860]; SMN2 (IntAct/BioGRID) [PMID 21900206, 24981860]; SMPD3 (IntAct) [PMID 16169070]; SUPT5H (IntAct) [PMID 16169070]; TACC2 (HPRD) [PMID 15175163]; TADA2A (BioGRID) [PMID 20508642]; TADA2B (BioGRID) [PMID 35271311]; TBP (IntAct) [PMID 33707221]; TBX5 (BioGRID) [PMID 35182466]; TEPSIN (IntAct/BioGRID) [PMID 26496610]; TGIF1 (IntAct/BioGRID/HPRD) [PMID 16169070]; TINAGL1 (IntAct/BioGRID/HPRD) [PMID 16169070]; TK1 (IntAct/BioGRID) [PMID 21900206]; TLE5 (IntAct/BioGRID/HPRD) [PMID 16169070]; TP53BP1 (IntAct/BioGRID) [PMID 29656893]; UBE2B (IntAct/BioGRID/HPRD) [PMID 16169070]; WDCP (IntAct/BioGRID/HPRD) [PMID 16169070]; ZBTB45 (IntAct/BioGRID/HPRD) [PMID 16169070]; ZSCAN1 (IntAct/BioGRID) [PMID 20211142].
MED31 is in a complex with CCNC (CORUM) [PMID 10024883, 10198638, 10882111, 15175163]; CDK19 (CORUM) [PMID 15175163]; CDK8 (CORUM) [PMID 10024883, 10882111, 15175163]; MED1 (IntAct/CORUM) [PMID 10024883, 10198638, 10882111, 14576168, 14681455, 15175163 and 1 more]; MED10 (IntAct/CORUM) [PMID 10198638, 10882111, 14576168, 14681455, 15175163, 35725906]; MED11 (IntAct/CORUM) [PMID 14576168, 14681455, 15175163, 35725906]; MED12 (CORUM) [PMID 10198638, 10882111, 15175163]; MED13 (CORUM) [PMID 10198638, 10882111, 14576168, 15175163]; MED13L (CORUM) [PMID 14576168, 15175163]; MED14 (IntAct/CORUM) [PMID 10024883, 10198638, 10882111, 14576168, 14681455, 15175163 and 1 more]; MED15 (IntAct/CORUM) [PMID 14576168, 14681455, 15175163, 35725906]; MED16 (IntAct/CORUM) [PMID 10198638, 10882111, 14576168, 14681455, 15175163, 35725906]; MED17 (IntAct/CORUM) [PMID 10198638, 10882111, 14576168, 14681455, 15175163, 35725906]; MED18 (IntAct/CORUM) [PMID 14576168, 14681455, 15175163, 35725906]; MED19 (IntAct/CORUM) [PMID 14576168, 14681455, 15175163, 35725906]; MED20 (IntAct/CORUM) [PMID 10882111, 14576168, 14681455, 15175163, 35725906]; MED21 (IntAct/CORUM) [PMID 10024883, 10198638, 10882111, 14576168, 14681455, 15175163 and 1 more]; MED22 (IntAct/CORUM) [PMID 14576168, 14681455, 15175163, 35725906]; MED23 (IntAct/CORUM) [PMID 14576168, 14681455, 15175163, 35725906]; MED24 (IntAct/CORUM) [PMID 10024883, 10198638, 10882111, 14576168, 14681455, 15175163 and 1 more]; MED25 (IntAct/CORUM) [PMID 14576168, 14681455, 15175163, 35725906]; MED26 (IntAct/CORUM) [PMID 14576168, 14681455, 15175163, 35725906]; MED27 (IntAct/CORUM) [PMID 10198638, 10882111, 14576168, 14681455, 15175163, 35725906]; MED28 (IntAct/CORUM) [PMID 14681455, 15175163, 35725906]; MED29 (IntAct/CORUM) [PMID 14576168, 14681455, 15175163, 35725906].
MED31 is in a complex with MED30 (IntAct/CORUM) [PMID 14576168, 14681455, 15175163, 35725906]; MED4 (IntAct/CORUM) [PMID 10198638, 14576168, 14681455, 15175163, 35725906]; MED6 (IntAct/CORUM) [PMID 10024883, 10198638, 10882111, 14576168, 14681455, 15175163 and 1 more]; MED7 (IntAct/CORUM) [PMID 10882111, 14576168, 14681455, 15175163, 35725906]; MED8 (IntAct/CORUM) [PMID 14576168, 14681455, 15175163, 35725906]; MED9 (IntAct/CORUM) [PMID 14681455, 15175163, 35725906]; OPA1 (CORUM) [PMID 14576168]; THRA (CORUM) [PMID 10198638]; THRAP3 (CORUM) [PMID 10198638, 10882111].